Organism: Caenorhabditis elegans
Source: WormEnrichr library GO Biological Process AutoRIF Predicted zscore
Set type: genes predicted for the term from their co-expression with genes already linked to it

Genes (200):
Y82E9BR.1 igcm-3 mab-20 bath-9 cyb-1 C17E4.20 bub-3 kbp-2 cfim-2 ebax-1 sftb-1 cdc-25.2 top-1 inx-3 lido-9 T23C6.4 mdf-2 nono-1 ham-3 ztf-11 ceh-40 swsn-6 flh-1 epg-2 sys-1
F12F6.1 T09B4.5 cht-1 F48F7.6 isw-1 dpy-27 lin-65 F53B3.5 swsn-2.2 cyk-4 R09F10.3 unc-84 ZK154.5 mcd-1 hmg-11 cec-5 C02B10.4 C39B5.2 hda-3 pen-2 E02D9.1 dpy-26 C05D9.7 mcm-3 cnt-2
swsn-7 ergo-1 cfz-2 div-1 unc-37 M02D8.3 let-418 gei-4 emb-5 coh-1 pqn-65 adr-1 die-1 mec-8 rsp-6 tres-1 atg-16.1 his-72 eya-1 snfc-5 set-10 jmjd-2 acin-1 penr-1 hrpf-2
top-2 tag-294 mcm-7 xpo-1 pcmd-1 pap-1 citk-2 rnp-6 mcm-4 tsp-21 lin-35 T26C12.3 sorf-1 hrpa-1 skp-1 dpff-1 spdl-1 bet-2 amx-1 bra-1 aly-1 aly-3 F28H6.4 efl-1 tba-1
swsn-9 sex-1 nrd-1 cdk-1 ung-1 ZK1053.4 swsn-1 bra-2 spr-3 pcn-1 Y46H3C.7 hel-1 C04A11.2 dsh-2 sop-2 swan-1 chd-3 lsy-2 sms-2 C07D10.5 flh-3 C35E7.5 jhdm-1 nrde-3 F54D5.5
fzy-1 C06E1.1 panl-3 skr-21 F10E9.3 F52D10.2 wdr-5.1 mis-12 cec-4 pbrm-1 chdp-1 cdc-5L lin-53 rtfo-1 asd-1 mig-14 alg-2 pqe-1 hmg-1.2 hrpr-1 ani-1 pabp-2 attf-2 hlh-2 citk-1
cdl-1 ubc-3 baz-2 C01G6.3 T05H4.11 pkn-1 pola-1 cdt-1 K09E9.3 fld-1 ced-9 mrg-1 lsd-1 F44F1.6 F33E2.5 fbxc-51 hcp-6 gfi-3 F33H2.3 cdk-4 noca-1 tam-1 nfya-1 icp-1 sdn-1
htz-1 fbxc-40 sdc-1 set-1 ZK484.3 kle-2 dnj-23 Y82E9BR.17 capg-1 zen-4 K07E3.2 rsp-2 F16B12.6 inx-2 capg-2 T05H10.4 cam-1 EEED8.15 ceh-83 pig-1 swsn-4 cec-8 rif-1.1 cya-1 lin-15B

Set: RNA methylation (GO:0001510)
